# leptin receptor activity

Organism: Homo sapiens
Source: Gene Ontology annotations
Aspect: molecular function
Evidence codes: IDA direct assay; IEA electronic annotation; ISS sequence or structural similarity; NAS non-traceable author statement

Combining with the fat-cell specific hormone leptin and transmitting the signal from one side of the membrane to the other to initiate a change in cell activity.

Genes annotated directly (1):
- LEPR (leptin receptor): enables, IDA PMID:20977476; IDA (occurs in brain microvascular endothelial cell; part of leptin-mediated signaling pathway) PMID:27037668; ISS; IEA

Complexes and other annotated entities (1):
- Obesity factor-receptor complex: enables, NAS PMID:28270795

Identifier: GO:0038021
Parent terms: is a cytokine receptor activity
